Painful respiration
Homo sapiens, Enrichr library PheWeb 2019

Set type: genes mapped to variants associated with a trait
Resource: http://pheweb.sph.umich.edu/

Genes (11):
AGBL1 ARHGAP6 BAMBI CCDC170 CRYBA4 DGKG FHL5 FZD1 HAPSTR1 INSR MRPL23
